Transcription factor: ZNF354B (zinc finger protein 354B)
Species: Homo sapiens
Database: ChEA3 tissue library, endocrine glands
Content: genes co-expressed with the factor in samples of this tissue

Co-expressed genes (300):
RP1-3E10.2, DNM1P47, NMNAT1P1, ERVW-1, RP11-317B17.4, RP11-848G14.5, NRSN1, NDUFB4P6, GAPDHP39, AP000769.1, AC026348.1, UTRN, NDUFA3P2, RP11-124L9.2, ZC3H11D, ZNF471, ALMS1, CEP128, ATP9B, LRBA, RIMBP3, RP11-98J23.1, MDN1, RP11-106E7.1, RP11-95J11.1,
SPTLC3, AC104058.1, RP3-388M5.8, CIAPIN1P, PCM1, SLC2A3P2, CRYBG3, ERCC6, APOL4, BPTF, ZNF91, CTD-2553L13.7, GOLGB1, RALGAPA2, SETX, RP11-73E6.2, NSD1, SYNE2, RP11-822E23.6, HERC1, MYCBP2, CHD6, BAZ2B, DNAH6, OR52B6,
TRANK1, RP11-320P11.1, ADGB, MACF1, SORL1, NOPCHAP1, CUBN, MTR, OR52B5P, B4GALNT2, STK33, AMZ2P2, CTD-2007H13.1, ALDH7A1P1, MKRN5P, PPEF2, AC011816.1, OR10AD1, HTR1DP1, NANOGP4, RP11-1264N5.1, ZNF483, KIAA0825, KDM4C, ITSN2,
RANBP2, ANKRD36, MYO9A, FSIP2, ZNF736, REL, ZNF727, FAM228B, ZNF676, ALPK1, BIRC6, CPLANE1, NBAS, HLA-DQA1, ARID1B, RPL17P17, DDX3P1, FRK, TNRC6B, SPG11, KLF17P1, TSGA10, TAF1, HYDIN2, GLG1,
LRIG3, POLR3DP1, DNAH7, HMGN2P28, BLTP1, MAGI3, RABGAP1L, RP11-220I1.4, NAV2, RP11-98J23.2, RP11-162G10.1, RP11-201O14.2, TRRAP, RP11-137L10.5, CFLAR, SMG1P1, KIAA1328, RP11-317F20.2, DOP1A, DOCK1, NTRK2, BMP2KL, OTUD4P1, RP11-117N2.2, PHB1P2,
TIGD1, AL513122.2, USP17L2, ZNF772, THADA, CCT4P2, DDX10P1, RPAP2, LRRC37A4P, ST6GAL2, FGD6, ACOT11, NCOR1, WDR7, AFF1, DMXL1, PARP14, VPS13D, VPS13C, INTU, MYO5C, KMT2C, RP11-342L8.2, RP11-114N19.5, KIAA1671,
ANKRD36B, HECTD4, TULP4, CEP192, RASEF, PATJ, ZNF859P, GXYLT2, SACK1A, USP54, N4BP2, FRAS1, AKR1B15, HEG1, ZSCAN30, RP5-1041C10.3, SPEN, ATXN1, LRP2, ZNF507, HECTD1, PTPN13, GTF3C1, HYDIN, PPP1R8P1,
HLA-DPB2, CHMP4BP1, MED28P3, DUXB, USP34, RBM43P1, RP11-550I24.3, KMT2A, FOCAD, UBE2CP1, EFCAB13, LCLAT1, RPL23AP40, RP11-174F8.1, IKZF2, STUM, AKAP13, FBXO15, ZNF721, AC124312.1, AF131215.1, ULK4, RP11-477L16.2, SLC5A3, MRPS33P2,
COL14A1, LONP2, SPTAN1, ZNF532, UNC5C, RP11-73M18.11, AC007679.4, ASB9P1, LY75-CD302, PBRM1, SNX18P3, RP5-1173P7.1, CAPS2, FCRL5, ZNF814, EFHC1, ZNF84, CCDC125, WDR74, MCTP2, GPRASP3P1, RYR2, RREB1, MAGI1, RAPGEF2,
YLPM1, RP11-482L11.1, RP1-131F15.2, CGNL1, SSR1P1, ENPP7P12, KYNU, AFDN, AHNAK, SETBP1, DOCK11, GCNT1P1, DDHD1, CDON, SCAF8, ZNF621, ATP1B1P1, CDCA4P1, FAM204BP, SLC2A3P4, AC005042.2, SMG1P5, PRR14L, TASOR2, SMAD2,
ITPR1, BOC, NECAP1P2, ITGA9, RP11-376N17.4, EFCAB6, NIPBL, HERC2, CDC42EP3P1, MTRFR, EPHA3, CCDC187, RP4-620E11.4, RP11-427P5.2, CYP51A1P3, BICRAL, RP11-688H10.1, RP11-15J10.9, ZNF594, UNC80, RPS26P21, RP11-403I13.10, PTPRM, KDM3B, PARP8,
NR3C2, U51561.1, SHPRH, MDM4, PRELID1P3, RP11-118B18.3, RAB11FIP1P1, FAT4, SETD2, CARINH, PHB1P6, RP11-655B23.1, BBS9, GTF2I, FAM241A, AC107081.1, CCDC122, CC2D2B, RGPD8, DYNAP, ZNF407, AC007312.3, CXCR6, ARHGAP31, MAP3K1
